# Golgi to plasma membrane protein transport (GO:0043001)

Organism: Saccharomyces cerevisiae
Source: YeastEnrichr library GO Biological Process 2018
Set type: genes annotated to a Gene Ontology biological process

Genes (12):
- COF1 (cofilin)
- SEC18 (AAA family ATPase SEC18)
- PDR17 (phosphatidylinositol transporter)
- ARL3 (Arf family GTPase ARL3)
- SYS1 (Sys1p)
- IMH1 (Imh1p)
- SEC14 (phosphatidylinositol/phosphatidylcholine transfer protein SEC14)
- CSR1 (Csr1p)
- GCS1 (GTPase-activating protein GCS1)
- ARL1 (Arf family GTPase ARL1)
- VPS74 (Vps74p)
- SFH5 (Sfh5p)
